# hypobranchial 1 cartilage

Organism: Danio rerio
Source: ZFIN single-gene phenotypes, by affected structure or process
Aspect: zebrafish anatomy

Small cartilage that forms at the anteromedial tip of ceratobranchial 1, lateral to copula 1.

Genes whose perturbation gives this phenotype (1):
- brpf1 (bromodomain and PHD finger containing, 1): (aplastic) brpf1<t20002/t20002> ZDB-PUB-080515-4

Identifier: ZFA:0001524
Synonyms: hypobranchial 1 cartilages
Parent terms: is a hypobranchial cartilage; part of pharyngeal arch 3 skeleton
